GO term: extracellular phenylacetaldehyde-gated monoatomic ion channel activity
Species: Drosophila melanogaster
Database: Gene Ontology annotations
Description: Enables the transmembrane transfer of an ion by a channel that opens when extracellular phenylacetaldehyde has been bound by the channel complex or one of its constituent parts.
Identifier: GO:0036082
Parent terms: is a extracellular ligand-gated monoatomic ion channel activity
Aspect: molecular function
Evidence codes: IDA direct assay

Genes annotated directly (2):
- Ir8a (Ionotropic receptor 8a): contributes to, IDA PMID:21220098
- Ir84a (Ionotropic receptor 84a): contributes to, IDA PMID:21220098 | enables, IDA PMID:19135896
